lipid metabolic process
Nakaseomyces glabratus CBS 138, Gene Ontology annotations

The chemical reactions and pathways involving lipids, compounds soluble in an organic solvent but not, or sparingly, in an aqueous solvent. Includes fatty acids; neutral fats, other fatty-acid esters, and soaps; long-chain (fatty) alcohols and waxes; sphingoids and other long-chain bases; glycolipids, phospholipids and sphingolipids; and carotenes, polyprenols, sterols, terpenes and other isoprenoids.

Identifier: GO:0006629
Synonyms: lipid metabolism
Parent terms: is a primary metabolic process
Child terms with annotated genes: fatty acid metabolic process (18); phospholipid metabolic process (40); sphingolipid metabolic process (9); isoprenoid metabolic process (8); steroid metabolic process (14); lipid biosynthetic process (58); lipid catabolic process (7); lipid modification (4); glycerolipid metabolic process (21); liposaccharide metabolic process (8)
Aspect: biological process
Evidence codes: IEA electronic annotation

Genes annotated directly: acts upstream of or within, IEA (16):
- CAGL0A01177g
- CAGL0C04939g
- CAGL0C05533g
- CAGL0D03256g
- CAGL0E05654g
- CAGL0G02365g
- CAGL0I00418g
- CAGL0I05786g
- CAGL0J03542g
- CAGL0J07040g
- CAGL0K01837g
- CAGL0K05621g
- CAGL0L00693g
- CAGL0L11154g
- CAGL0M13981g
- SCS7 (fatty acid alpha-hydroxylase)

Further genes annotated to more specific terms (80):
CAGL0L09108g CAGL0A03740g ERG24 CAGL0F03597g ERG3 PLB2 ERG13 ERG1 CAGL0E02321g UPC2A ERG7 CAGL0D00528g CAGL0I03894g HMG1 CAGL0H05599g ERG6 SLC1 CAGL0H03575g CAGL0J06226g CAGL0L13068g CAGL0K10384g CAGL0J10868g INP53 CAGL0I03784g CAGL0G03157g
CAGL0I08745g ERG11 PEX5 CAGL0E06138g CAGL0L03135g ACP1 CAGL0L00979g PEX6 DAP1 CAGL0H05269g CAGL0J06952g CAGL0H01089g INO1 CAGL0D02464g CAGL0G03861g PEX11 PEX13 CAGL0B02233g CAGL0C03069g FEN1 PEX1 IFA38 CAGL0L10780g PGS1 GPI14
CAGL0M06347g ERG26 IPC1 CAGL0D04972g CAGL0C04257g CAGL0J00319g PEX2 VPS34 CAGL0F03861g CAGL0B04015g ROX1 GRE2(B) CAGL0E03201g SUR4 ERG4 CAGL0K09570g PBN1 ERG25 CAGL0C03630g PEX3 PLB1 SUR2 PEX7 CAGL0I10923g CAGL0J04664g
ERG9 CAGL0M05621g CAGL0J02970g CAGL0G01925g CAGL0F05335g
